# Acute myeloblastic leukemia without maturation ORPHA:98833

Organism: Homo sapiens
Source: Enrichr library Orphanet Augmented 2021
Set type: genes associated with a disease
Resource: http://www.orphadata.org/

Genes (102):
- PTMA (prothymosin alpha)
- RSL1D1 (ribosomal L1 domain containing 1)
- SET (SET nuclear proto-oncogene)
- PRIM1 (DNA primase subunit 1)
- MCM3 (minichromosome maintenance complex component 3)
- SRP72 (signal recognition particle 72)
- SRSF3 (serine and arginine rich splicing factor 3)
- DHX9 (DExH-box helicase 9)
- MCM6 (minichromosome maintenance complex component 6)
- MIS18BP1 (MIS18 binding protein 1)
- RFWD3 (ring finger and WD repeat domain 3)
- KIF20B (kinesin family member 20B)
- CENPH (centromere protein H)
- RPS23 (ribosomal protein S23)
- SUPT16H (SPT16 homolog, facilitates chromatin remodeling subunit)
- NAP1L1 (nucleosome assembly protein 1 like 1)
- SINHCAF (SIN3-HDAC complex associated factor)
- RPS27A (ribosomal protein S27a)
- RFC4 (replication factor C subunit 4)
- CDC7 (cell division cycle 7)
- EIF3M (eukaryotic translation initiation factor 3 subunit M)
- RPL6 (ribosomal protein L6)
- SYNCRIP (synaptotagmin binding cytoplasmic RNA interacting protein)
- EIF3H (eukaryotic translation initiation factor 3 subunit H)
- LMNB1 (lamin B1)
- CPSF3 (cleavage and polyadenylation specific factor 3)
- TFAM (transcription factor A, mitochondrial)
- TMA16 (translation machinery associated 16 homolog)
- SNRPE (small nuclear ribonucleoprotein polypeptide E)
- RPL5 (ribosomal protein L5)
- HNRNPC (heterogeneous nuclear ribonucleoprotein C)
- MYB (MYB proto-oncogene, transcription factor)
- NUP54 (nucleoporin 54)
- VRK1 (VRK serine/threonine kinase 1)
- SF3A3 (splicing factor 3a subunit 3)
- CENPU (centromere protein U)
- NUCLEOLIN (nucleolin multifunctional protein)
- ILF2 (interleukin enhancer binding factor 2)
- SNRPF (small nuclear ribonucleoprotein polypeptide F)
- HSPA14 (heat shock protein family A (Hsp70) member 14)
- MIS18A (MIS18 kinetochore protein A)
- WDR43 (WD repeat domain 43)
- SASS6 (SAS-6 centriolar assembly protein)
- NDC1 (NDC1 transmembrane nucleoporin)
- FANCD2 (FA complementation group D2)
- CLNS1A (chloride nucleotide-sensitive channel 1A)
- ORC1 (origin recognition complex subunit 1)
- NACA (nascent polypeptide associated complex subunit alpha)
- RPS3A (ribosomal protein S3A)
- HMGB1 (high mobility group box 1)
- CCT8 (chaperonin containing TCP1 subunit 8)
- RPS24 (ribosomal protein S24)
- XRCC5 (X-ray repair cross complementing 5)
- RPL4 (ribosomal protein L4)
- EIF2S3 (eukaryotic translation initiation factor 2 subunit gamma)
- HNRNPA1 (heterogeneous nuclear ribonucleoprotein A1)
- RPS4X (ribosomal protein S4 X-linked)
- DDX21 (DExD-box helicase 21)
- RPS7 (ribosomal protein S7)
- BLM (BLM RecQ like helicase)
- RFC3 (replication factor C subunit 3)
- LTV1 (LTV1 ribosome biogenesis factor)
- NUP107 (nucleoporin 107)
- DBF4 (DBF4-CDC7 kinase regulatory subunit)
- RIOK1 (RIO kinase 1)
- CDCA7 (cell division cycle associated 7)
- PPIH (peptidylprolyl isomerase H)
- ABCE1 (ATP binding cassette subfamily E member 1)
- USP1 (ubiquitin specific peptidase 1)
- YEATS4 (YEATS domain containing 4)
- NIFK (nucleolar protein interacting with the FHA domain of MKI67)
- EIF3E (eukaryotic translation initiation factor 3 subunit E)
- HMGB2 (high mobility group box 2)
- RBMX (RNA binding motif protein X-linked)
- EXOSC9 (exosome component 9)
- PLK4 (polo like kinase 4)
- RSL24D1 (ribosomal L24 domain containing 1)
- HAUS1 (HAUS augmin like complex subunit 1)
- SAAL1 (serum amyloid A like 1)
- RAD51AP1 (RAD51 associated protein 1)
- TAF4B (TATA-box binding protein associated factor 4b)
- FLT3 (fms related receptor tyrosine kinase 3)
- EEF1B2 (eukaryotic translation elongation factor 1 beta 2)
- NPM1 (nucleophosmin 1)
- TMPO (thymopoietin)
- DKC1 (dyskerin pseudouridine synthase 1)
- PPAT (phosphoribosyl pyrophosphate amidotransferase)
- STK26 (serine/threonine kinase 26)
- IQCB1 (IQ motif containing B1)
- BORA (BORA aurora kinase A activator)
- NOP58 (NOP58 ribonucleoprotein)
- TOPBP1 (DNA topoisomerase II binding protein 1)
- WDHD1 (WD repeat and HMG-box DNA binding protein 1)
- FANCI (FA complementation group I)
- GNL3 (G protein nucleolar 3)
- NOL11 (nucleolar protein 11)
- UTP18 (UTP18 small subunit processome component)
- RPL7 (ribosomal protein L7)
- RPS6 (ribosomal protein S6)
- RNF138 (ring finger protein 138)
- FBXO5 (F-box protein 5)
- BTF3 (basic transcription factor 3)
